Organism: Homo sapiens
Source: Harmonizome dataset Rummagene Transcription Factor Associations 2026
Set type: transcription factor
Association: gene-transcription factor associations from automated text-mining of biomedical literature
Measurement: association by text-mining

Genes (33):
- FBXL15 (F-box and leucine rich repeat protein 15)
- ARGLU1 (arginine and glutamate rich 1)
- PET100 (PET100 cytochrome c oxidase chaperone)
- AK6 (adenylate kinase 6)
- DDX47 (DEAD-box helicase 47)
- CCDC167 (coiled-coil domain containing 167)
- BBIP1 (BBSome interacting protein 1)
- CPSF6 (cleavage and polyadenylation specific factor 6)
- GEMIN6 (gem nuclear organelle associated protein 6)
- MFSD8 (major facilitator superfamily domain containing 8)
- IQCC (IQ motif containing C)
- LIMD2 (LIM domain containing 2)
- RIOK1 (RIO kinase 1)
- LIPT1 (lipoyltransferase 1)
- PDXK (pyridoxal kinase)
- MRPS33 (mitochondrial ribosomal protein S33)
- ASMT (acetylserotonin O-methyltransferase)
- PABPC1L (poly(A) binding protein cytoplasmic 1 like)
- MAGOH (mago homolog, exon junction complex subunit)
- UPF3B (UPF3B regulator of nonsense mediated mRNA decay)
- INO80C (INO80 complex subunit C)
- ZMYND19 (zinc finger MYND-type containing 19)
- C17orf75 (chromosome 17 open reading frame 75)
- NPIPA2 (nuclear pore complex interacting protein family member A2)
- WDR6 (WD repeat domain 6)
- NAA16 (N-alpha-acetyltransferase 16, NatA auxiliary subunit)
- GSTZ1 (glutathione S-transferase zeta 1)
- MRNIP (MRN complex interacting protein)
- TXNL4A (thioredoxin like 4A)
- RPA2 (replication protein A2)
- EXO5 (exonuclease 5)
- ZNF326 (zinc finger protein 326)
- GINS3 (GINS complex subunit 3)

Gene list: PMC11373733-ABR-13-34_Suppl1.pdf-283-ZNF138_ZNF138
Study: PMC11373733
